vibrational conductance of sound to the inner ear
Rattus norvegicus, Gene Ontology annotations

The transmission of vibrations via ossicles to the inner ear.

Identifier: GO:0055127
Parent terms: is a multicellular organismal process; part of sensory perception of sound
Aspect: biological process
Evidence codes: ISO sequence orthology

Genes annotated directly (2):
- Otogl (otogelin-like): acts upstream of or within, ISO
- Otog (otogelin): acts upstream of or within, ISO
